Organism: Homo sapiens
Source: DisGeNET, all sources
Class: Disease or Syndrome

Score 0.3 or more (6):
- TNF (tumor necrosis factor)
- IL1B (interleukin 1 beta)
- IL1A (interleukin 1 alpha)
- C2 (complement C2)
- C9 (complement C9)
- HLA-B (major histocompatibility complex, class I, B)

Score 0.1 to 0.3 (8):
ANGPTL2 HLA-DPB1 CPN1 PIP HLA-DPA1 HLA-DRB1 TRIM33 IFIH1

Score below 0.1, mostly text-mined (221):
IFNA1, IFNA13, TRIM21, IFNB1, PLAAT4, IL17A, MORC3, IL2, VEGFA, RIGI, FOXP3, ROBO3, CRP, IFNG, IL6, CCL2, TGFB1, NT5C1A, RBM45, BLK, CD40LG, CHI3L1, DMD, HLA-DQA1, HSPD1,
IFN1@, IL2RA, IL4, IL10, IL18, CXCL10, ISG20, LGALS3, MBL2, MMP9, MUC1, RIEG2, CCL21, STAT4, TGM2, TLR3, TLR4, TP53, TRIM24, CD163, RBM14, TNFSF13B, LILRB1, PUF60, CABIN1,
SMUG1, KANK2, CACYBP, DCPS, SLURP1, FSD1, FAM167A, FSD1L, TP53INP1, TSACC, CLEC4C, IL31, MIR146A, RBM14-RBM4, ACR, ACTB, ACTN3, AGER, ALB, ALOX5, ANG, AOC2, ATP5F1E, CAMP, CAST,
CASP1, CASP6, MS4A1, CD28, CD34, CD40, CD44, CHIT1, CCR7, COL4A5, CCN2, CTLA4, CTSG, CTSL, DAG1, ACE, DHX9, DNASE1L3, ELANE, ERBB3, FABP3, FBN1, FCGR3A, IFI6, GARS1,
CXCR3, GTF2H1, GZMB, HGF, HLA-A, HLA-C, HMGB1, HPRT1, ICAM1, CCN1, IL6ST, IL15, IRF5, KARS1, MB, MECP2, MEFV, MMP1, MMP2, MMP7, MMP8, MPO, MRC1, MX1, MYH2,
NOS2, PDCD1, PKM, PLCL1, PMS1, POMC, SRGN, PRKCA, PRKCB, PTGS1, PTGS2, RIT2, S100A11, S100B, CCL17, CCL19, CXCL11, SFPQ, FSCN1, SOAT1, SOD1, SPP1, STAT1, ADAM17, TRBV20OR9-2,
TERT, TIMP1, TNFRSF1B, TPO, TRAF6, TTN, TYK2, VDR, BEST1, CXCR4, DYSF, AOC3, TNFSF12, SQSTM1, EIF2B5, MBD2, SOCS3, CD83, ISG15, TRIM28, KHDRBS1, NFAT5, KDELR1, BTG3, USP18,
SYNM, NUP62, PTPN22, IL1RAPL2, AGO2, CD274, CD207, IL21R, IL22, DCTN4, HSPA14, HERC5, CKLF, TLR7, RTRAF, MPC1, TLR9, KRT20, BANK1, RNPC3, NECAP2, IL21, IGAN1, ANKRD55, SLC2A10,
MCHR2, UCN2, ATP5IF1, PRRT2, NLRP3, RMI2, IL31RA, GLIS3, H19, STING1, MIR200C, MIR206, MIR223, TNFSF12-TNFSF13, MIR133B, WG, MIR146B, MIR193B, LOC654780, POTEF, CCR2

Disease: Dermatomyositis
UMLS: C0011633
